Organism: Caenorhabditis elegans
Source: WormEnrichr library Coexpression Predicted GO Biological Process 2018
Set type: genes predicted for the term from their co-expression with genes already linked to it

Genes (169):
acl-11, acr-11, afmd-2, agmo-1, algn-7, arl-13, B0041.5, bed-3, bre-1, bre-5, bus-22, bus-4, C11D2.7, C24F3.2, C26C6.9, C43E11.9, C47E12.2, C49H3.4, C55A6.7, ccnk-1, cdk-5, cfap-20, cht-4, clk-1, clpp-1,
cni-1, coa-6, cogc-2, cogc-6, col-123, col-34, col-36, col-40, col-84, cope-1, coq-5, coq-6, cox-15, cri-3, cuc-1, D1054.1, dad-1, der-2, dhhc-3, dnj-21, dpm-1, ears-2, eif-3.F, eif-3.K, elo-4,
elo-9, emg-1, erd-2.1, etfa-1, evl-20, F09C12.2, F11A10.6, F11E6.8, F13H10.3, F25B5.5, F25H9.7, F30F8.9, F40F8.1, F45G2.9, F52C12.2, F52C6.3, fbf-1, fecl-1, fem-1, fitm-2, ger-1, ggtb-1, glf-1, gna-1, grd-5,
gtf-2A2, gut-2, haf-6, hut-1, hyl-1, ile-2, inx-14, K02G10.5, lgc-21, lgc-27, lgc-34, lon-8, lpd-8, madf-8, mif-3, mom-2, mrpl-10, mrpl-13, mrpl-23, mrpl-24, mrps-12, mrps-18A, mrps-2, mrps-21, mrps-24,
mtg-1, mtrf-1L, mtrr-1, mutd-1, nas-7, natb-1, ndub-3, ndx-4, nepr-1, nhx-9, nstp-10, ntp-1, nuaf-7, nxt-1, ostb-1, pelo-1, pfut-1, plpp-1.3, polk-1, popl-7, pqn-68, psme-3, pst-1, pst-2, ptr-1,
ptr-18, R05G6.5, R07B7.9, R10E4.9, rab-11.2, rad-8, rfk-1, skat-1, slc-36.1, smu-1, sod-2, spcs-1, sqv-7, srf-3, suro-1, sws-1, swt-4, syx-16, T01D1.4, T06A4.3, tbc-3, thk-1, tin-13, tin-9.1, tmem-208,
tpk-1, trm-1, trm-61A, trpp-3, trpp-6, tut-2, unc-69, vps-25, vps-51, W03A5.2, W09D10.5, wht-2, Y18H1A.9, Y39B6A.34, Y55F3AM.9, Y65B4A.8, Y74C10AL.2, zipt-13, ztf-3

Gene list: glycolipid biosynthetic process (GO:0009247)
